Organism: Homo sapiens
Source: Alliance of Genome Resources disease annotations
Evidence codes: IAGP association of genotype and phenotype; IEA electronic annotation

Associated genes (1):
- DDB2 (damage specific DNA binding protein 2): implicated, IAGP | implicated via orthology, IEA based on Ddb2 (Mmu)

Disease: xeroderma pigmentosum group E
A xeroderma pigmentosum characterized by a mild phenotype that has material basis in homozygous mutation in the DDB2 gene on chromosome 11p11.
Identifier: DOID:0110846
Synonyms: Xeroderma Pigmentosum, Complementation Group E; Xeroderma Pigmentosum V; XP5; XPE; XP, Group E
Parent terms: is a xeroderma pigmentosum
